Organism: Schizosaccharomyces pombe
Source: PomBase single-locus phenotype annotations

Genes whose perturbation gives this phenotype (3):
- tup12 (transcriptional corepressor Tup12): tup12delta (deletion, Enzyme assay data) PMID:20396879
- scr1 (DNA-binding transcription repressor, glucose sensing, Scr1): scr1delta (deletion, Enzyme assay data) PMID:20396879
- gld1: gld1+ (wild_type, Overexpression, Enzyme assay data) PMID:20396879

Phenotype: increased glycerol dehydrogenase activity
A molecular function phenotype in which the observed rate of glycerol dehydrogenase activity is increased.
Identifier: FYPO:0000796
Parent terms: is a increased catalytic activity; is a abnormal glycerol dehydrogenase activity
